Organism: Mus musculus
Source: Gene Ontology annotations
Aspect: biological process
Evidence codes: IBA biological aspect of ancestor; IEA electronic annotation; IMP mutant phenotype; ISO sequence orthology; ISS sequence or structural similarity

Genes annotated directly (4):
- Sdhaf2 (succinate dehydrogenase complex assembly factor 2): involved in, IBA; IEA; ISO
- Sdhaf4 (succinate dehydrogenase complex assembly factor 4): involved in, IMP PMID:24954416; IBA; IEA; ISO
- Sdhaf3 (succinate dehydrogenase complex assembly factor 3): involved in, IEA; IBA
- Sdhaf1 (succinate dehydrogenase complex assembly factor 1): involved in, IEA; ISS; IBA; ISO

GO term: mitochondrial respiratory chain complex II assembly
The aggregation, arrangement and bonding together of a set of components to form respiratory chain complex II, in the mitochondrial inner membrane.
Identifier: GO:0034553
Parent terms: is a mitochondrial respiratory chain complex assembly; is a respiratory chain complex II assembly
